Organism: Mus musculus
Source: Enrichr library Allen Brain Atlas
Set type: genes expressed above or below the brain average in a brain structure
Resource: http://www.brain-map.org/

Up-regulated or higher (301):
Zscan12 C2ORF69 Bola1 Morn3 Igfbp6 Stat4 Tnfrsf11a Nnmt Lmtk2 Acsm3 Extl3 Zfp507 Sel1l3 Dpp3 Carmil2 Bsnd Vgll4 Pcdhb4 Chrna1 Il1rapl2 Crispld1 Ttbk1 KIAA1751 Tmem45a Jsrp1
Enc1 Smtnl1 Nt5c Mrps17 Rnf146 Klf10 Foxs1 Stard3 Rbp2 Tmem132d Hoxd12 Foxk1 Camp Soat2 Lrrc4 Tg Slc30a4 Wnt10a Kcnb1 Dpy19l1 Prex1 Hhipl1 Slc9a3 Wfdc9 Tgm4
Slc4a11 Dctn6 Man1c1 Sh3pxd2a Ctu1 C17ORF53 Arl15 Glt8d2 Ankrd34a Slc9a5 Psmb10 Mylk3 Aqp2 Cry2 Utp25 Atoh8 Vps8 Hes5 Hkdc1 Il17ra Asgr2 Hoxa7 Ctdp1 Rgs20 Tmprss11e
Nlk Wdr48 Pef1 Polr2g Stard8 Cldn17 Pak6 Ctsk Kcna6 Pcsk2 Hpgds Gsg1l Rragd Nol4 Kcnv1 Ubtd2 Avil Atg9a Nudt6 Zfp37 Nectin3 Spib Opcml Hlx Tubgcp6
Mllt3 Oxsm Jmjd4 Fam171a2 Cdc26 Rbm7 Ifrd1 Nherf4 Mapk4 Ccin Tmem215 Prokr1 Dact2 Cd36 Dusp18 Selenok Snupn Cyld Slc9a9 Ccnt1 Abhd14a Espnl Gatad2b Sgsm3 Calhm6
Rasal3 Gadd45b Ccr9 Klk9 Dlgap2 Rad51c Ptgfrn Tmem196 Srsf6 Oip5 Rdm1 Mboat2 Il18 Tec Casc3 Pclo Psmd9 Melk Ccdc86 Apbb3 Ranbp3 Trim11 Cebpe Dph2 Ncf2
Dppa5a Spats2l Polr3g C1ORF185 Fbxl7 Padi3 Mettl3 Pik3c2g Krt36 Chrnd Dnase1l2 Ceacam19 Acap1 DEFB116 Tyrp1 G2e3 Kif15 Apln Ddn Thpo Txndc2 Srpk2 Fam110d Klhdc1 Tmem14a
Pdzrn3 Inhbe Snrnp35 Fkbp7 Tmem42 Hmgcll1 Raph1 Bmx Pde7b Camsap2 Gca Rgl3 Procr C11ORF68 REG1A Lrrc57 Cacng3 Ppp1r37 Gnrhr St14 Rbbp4 Pcsk9 Marchf1 Rab6a Ctnnd2
Rorb Hao2 Dedd2 Cdk8 Cyp24a1 Tnfrsf18 Ndst2 Tlnrd1 Opn1sw Cyb5d1 Dtwd1 Tlcd3a Egln1 Fadd Trak2 Vasn Lrrc4c Kcnh3 C15ORF40 Gcc2 Ttll11 Fgfr1op2 Cyp11a1 Zdhhc8 Katnal1
Fzd3 Hoxb1 Pdk1 Tmed6 Papolb Inpp5d C17ORF50 Rassf3 Ap1ar Vps50 Tspan15 Sorbs2 Cpa3 Taf2 Stap1 Ltk Gpr87 Sh2d4b Klk5 Septin1 Vmo1 Arfip1 Bmp1 Dym Lsm6
Aknad1 Man1a2 Qtman Acvr1c Exoc8 Arpp19 Padi4 Chrm3 Tada1 Extl1 Fcer2a Utp14a Or10p1 Dlgap3 Cdca3 Sephs2 Zbtb45 Skap1 Gpr158 Pde8b Ccng2 Plxnd1 Igfn1 Xpo5 Tecpr2
Slc44a3 Rasgef1c Gipc1 Pdia5 Tmem214 CLEC18B Tmem120b Tdg Cck Otud6a Pak5 Kcnh7 Aloxe3 Tmem151a Cstf3 Slc33a2 Crybb1 Echdc2 Dhh Sidt1 C17ORF59 Snw1 LOC102723545 Ncapg Myo1b
Mpz

Down-regulated or lower (300):
Abat, Abhd4, Ache, Adam30, Aldh1l1, Aldh5a1, Aldoc, Amigo2, Ank1, Ankrd34b, Apoe, Arhgef10, Arpc1b, Arrdc3, Aspa, Atp11a, Atp1a2, Atxn2l, B3galt5, Bcan, Bcap31, Brca2, Bsg, C16ORF13, C1ql2,
Ca2, Cacna2d2, Calb2, Canx, Carhsp1, Ccdc6, Cct4, Cd248, Cd63, Cd81, Cd99l2, Cdh13, Cdh2, Cdh24, Cds2, Cfdp1, Chchd10, Chchd2, Chordc1, Chst2, Clasp2, Cldn11, Clic4, Clic6, Cmtm5,
Cntfr, Coro1c, Creld1, Crtc3, Cryab, Csf1, Csrp1, Cst3, Ctnna3, Ctps1, Ctsd, CTSV, CYP2J2, Daam2, Dbndd2, Dennd5a, Dgka, Dhrs1, Dip2a, Dnajc18, Dock6, Dpp6, Dpysl3, Dpysl5, Ece2,
Eci2, Edil3, Eef1a2, Elmod3, Elovl6, Endod1, Ephb1, Ergic2, Fa2h, FAM127C, Fastkd2, Fgfr1, Fgfr2, fh, Fkbp4, Flna, Fnta, Frmd4b, Fzd8, Gabarap, Gatm, Gfra1, Ghr, Gja1, Gjc3,
Gkap1, Glra2, Gltp, Glul, Gpat4, Gpr137, Gprc5b, Grb10, Grik1, Grin3a, Gsn, Gtf2ird1, Gys2, Hdac11, Hdac8, Hepacam, Hmga1, Hnrnph1, Hopx, Hs6st2, Hsd17b11, Htr1b, Htr2c, Idua, Igdcc4,
Igfbp3, Ilk, Inpp5b, Insig1, Irf6, Jam2, Jun, Jup, Kazn, Kcnj10, Kctd9, KIAA0930, Klf2, Klhl5, Klkb1, Lamp1, Lgals8, Lgmn, LOC730159, Lpar1, Lrig1, Mad1l1, Maged2, Map2k6, Map3k4,
Mdh2, Mid2, Mns1, Mobp, Mog, Mpnd, Mrpl20, Mag, Mtrr, Mtss2, Naca, Nbas, Ndrg1, Ndrg2, Ndufs1, Ndufs8, Ndufv3, Neu4, Nfe2l3, Nipsnap1, Nop56, Npc1, Nr4a2, Nrsn2, Nts,
Oaz1, Olig1, Opalin, Optn, Osbpl9, Pacs2, Pacsin2, Paip2, Paip2b, Pcyt2, Pde9a, Pdgfrb, Peg3, Pelo, Pglyrp2, Phgdh, Pigp, Pik3c2b, Pik3ca, Pla2g7, Plekhb2, Plekhg3, Plekhh1, Plod1, Plp1,
Plxdc2, Pnma8b, Pnpo, Polr2m, Mbp, Prkar1a, Prom1, Prr18, Prrc2c, Ptgds, Pmp22, Qdpr, Qki, Rab31, Rabac1, Rap1gap, Rasgrf1, Rasgrp3, Rbm14, Rbm4, Rcn2, Rec8, Ret, Rgs17, Rgs5,
Rhobtb3, Rhog, Rit2, Rnf13, Rpl14, Rpl4, Rpl6, Rpl8, Rpn2, Rps24, Rps27a, Ryr3, S100a16, Scarb1, Sdr39u1, Sec61g, Selenop, Sema4g, Sema6a, Sema6d, SERPINB1, Sez6l2, Sfxn1, Shisal1, Sirt2,
Slc17a6, Slc18a1, Slc25a17, Slc35a5, Slc36a4, Slc38a1, Slc44a1, Slc6a15, Slco3a1, Sos2, Sox10, Spag1, Sparc, Spock2, Spon1, Sqstm1, St3gal1, Stxbp3, Sucla2, Surf1, Tacr3, Tbkbp1, Tecr, Tmbim1, Tmem163,
Tmem184b, Tmem186, Tmem63a, Tmx1, Tppp3, Tpra1, Trabd, Trhr, Tspan2, Ttyh2, Tubb3, Tulp4, Ube2l3, Uckl1, Ugt8a, Umps, Unc5b, Uqcrfs1, Usp40, Utrn, Wscd1, Zcchc12, Zdhhc20, Zfp219, Znrd2

Gene set: Primary motor area, Layer 2/3
